Pathway: cytosolic iron-sulfur cluster protein assembly pathway
Species: Homo sapiens
Database: Rat Genome Database Pathway Ontology annotations
Description: The cytosolic iron-sulfur cluster protein assembly pathway is dependent upon the core mitochondrial assembly and export pathways. The pathway is structurally distinct from the mitochondrial system.
Identifier: PW:0002636
Parent terms: is a iron-sulfur cluster protein biogenesis pathway
Evidence codes: TAS traceable author statement

Genes annotated directly (9):
- CIAO1 (cytosolic iron-sulfur assembly component 1): TAS PMID:25245479; TAS PMID:25583461
- CIAO2A (cytosolic iron-sulfur assembly component 2A): TAS PMID:25245479; TAS PMID:25583461
- CIAO2B (cytosolic iron-sulfur assembly component 2B): TAS PMID:25245479; TAS PMID:25583461
- CIAO3 (cytosolic iron-sulfur assembly component 3): TAS PMID:25245479; TAS PMID:25583461
- CIAPIN1 (cytokine induced apoptosis inhibitor 1): TAS PMID:25245479; TAS PMID:25583461
- MMS19 (MMS19 cytosolic iron-sulfur assembly component): TAS PMID:25245479; TAS PMID:25583461
- NDOR1 (NADPH dependent diflavin oxidoreductase 1): TAS PMID:25245479; TAS PMID:25583461
- NUBP1 (NUBP iron-sulfur cluster assembly factor 1, cytosolic): TAS PMID:25245479; TAS PMID:25583461
- NUBP2 (NUBP iron-sulfur cluster assembly factor 2, cytosolic): TAS PMID:25245479; TAS PMID:25583461
